# coronary aneurysm; mucocutaneous lymph node syndrome

Organism: Homo sapiens
Source: Harmonizome dataset GAD Gene-Disease Associations
Set type: disease
Association: gene-disease associations curated from genetic association studies
Measurement: genetic association by data aggregation from genome-wide association and other genetic association studies

disease cluster belonging to disease group cardiovascular (Genetic Association Database)

Genes (24):
BAG6, HCGVIII-2, HLA-A, CCR5, ABHD16A, HLA-DPB1, HLA-B, PSORS1C1, MMP1, C2, SKIC2, MMP12, TAP2, TNF, PRRC2A, HLA-C, IL10, MMP7, HLA-DRB1, MMP3, HLA-DQB2, HLA-G, HLA-E, MMP13
